Organism: Homo sapiens
Source: KEA3, Cheng.PPI library
Content: binding partners compiled by Cheng and colleagues

Interacting proteins (24):
ERG28 UFM1 CENPB CLEC3B ZNF227 FZD5 DHX34 MSN LMO4 NR4A1 DNMT1 MICAL1 DNAJC13 MED24 RXRA ZNF746 MAPK3 MASP1 CEBPZ SYNE4 UBE2I SPTBN4 FBN3 RPLP1

Kinase: RPS6KA6 (ribosomal protein S6 kinase A6)
